positive regulation of chemokine-mediated signaling pathway
Mus musculus, Gene Ontology annotations

Any process that increases the rate, frequency or extent of a chemokine-mediated signaling pathway.

Identifier: GO:0070101
Synonyms: positive regulation of chemokine-mediated signalling pathway
Parent terms: is a positive regulation of cytokine-mediated signaling pathway; is a positive regulation of G protein-coupled receptor signaling pathway; is a regulation of chemokine-mediated signaling pathway
Regulates: positively regulates chemokine-mediated signaling pathway
Child terms with annotated genes: positive regulation of C-C chemokine receptor CCR7 signaling pathway (1)
Aspect: biological process
Evidence codes: ISO sequence orthology

Genes annotated directly (2):
- Edn1 (endothelin 1): acts upstream of, ISO
- Hif1a (hypoxia inducible factor 1, alpha subunit): acts upstream of, ISO

Further genes annotated to more specific terms (1):
Trem2
